Organism: Homo sapiens
Source: Harmonizome dataset GO Biological Process Annotations 2023
Set type: biological process
Association: gene-biological process associations from curated gene annotations
Measurement: association by literature curation

Genes (49):
ANO1, ANO10, ANO2, ANO3, ANO4, ANO5, ANO6, ANO7, ANO8, ANO9, APOL1, CFTR, CLCN1, CLCN3, GABRA1, GABRA2, GABRA3, GABRA4, GABRA5, GABRA6, GABRB1, GABRB2, GABRB3, GABRE, GABRG1,
GABRG2, GABRG3, GLRA1, GLRA2, GLRA3, GLRB, LRRC8A, SLC12A1, SLC12A2, SLC12A3, SLC12A4, SLC12A5, SLC12A6, SLC12A7, SLC12A8, SLC12A9, SLC1A1, SLC1A3, SLC1A7, SLC26A9, SLC4A1, SLC4A8, SLC5A1, SLC6A1

Set: chloride transmembrane transport
The directed movement of chloride across a membrane. (Gene Ontology, GO_1902476)
Link: http://amigo.geneontology.org/amigo/term/GO_1902476
